immunodysregulation with variable immunodeficiency and autoimmunity
Xenopus tropicalis, Alliance of Genome Resources disease annotations

An immune system disease characterized by variable manifestations ranging from immunodeficiency, including recurrent respiratory infections and chronic fungal or viral infections often associated with lymphopenia and hypogammaglobulinemia, to features of a primary immune regulatory disorder, including autoimmunity, autoinflammation, lymphoproliferation, systemic lupus erythematosus, and EBV-associated hemophagocytic lymphohistiocytosis, that has material basis in putative loss-of-function mutation in the IKZF2 gene on chromosome 2q34.

Identifier: DOID:0070797
Synonyms: IMDIA; immunodysregulation with variable immunodeficiency and autoimmunity
Parent terms: is a autosomal dominant disease; is a autosomal recessive disease; is a immune system disease
Evidence codes: IEA electronic annotation

Associated genes (1):
- ikzf2 (IKAROS family zinc finger 2): implicated via orthology, IEA based on IKZF2 (Hsa)
